Organism: Mus musculus
Source: Gene Ontology annotations
Aspect: molecular function
Evidence codes: IEA electronic annotation; ISO sequence orthology; ISS sequence or structural similarity

Genes annotated directly (3):
- Mmab (methylmalonic aciduria (cobalamin deficiency) cblB type homolog (human)): enables, ISS; IEA; ISO
- Mmachc (methylmalonic aciduria cblC type, with homocystinuria): enables, ISO
- Sec14l2 (SEC14-like lipid binding 2): enables, ISO

Genes annotated directly: enables, IEA (7):
Coq2, Cox10, Dhdds, Fdft1, Fdps, Nus1, Ubiad1

Further genes annotated to more specific terms (55):
Agps, Gsto2, Pdss2, Hpgds, Gsta2, Gstt1, Hmbs, Fnta, Gstt4, Pggt1b, Gstt2, Gstm5, Gsta5, Dph2, Fntb, Trit1, Mgst2, Ggps1, Gstm1, Dtwd1, Dhps, Gstm2, Gsta4, Pdss1, Mgst1,
Alox5ap, Lancl1, Ltc4s, Gstp1, Gstm4, Srm, Mat2a, Gstt3, Rabggta, Gstz1, Gstm3, Gstp2, Dtwd2, Gsta1, Ptar1, Gstk1, Mat1a, Mgst3, Ptges, Gsta3, Gstm7, Rabggtb, Tsr3, Gsto1, Gstm6,
Gstp3, Tyw2, Nans, Sms, Dph1

GO term: transferase activity, transferring alkyl or aryl (other than methyl) groups
Catalysis of the transfer of an alkyl or aryl (but not methyl) group from one compound (donor) to another (acceptor).
Identifier: GO:0016765
Synonyms: transferase activity, transferring alkyl or aryl groups, other than methyl groups
Parent terms: is a transferase activity
Child terms with annotated genes: glutathione transferase activity (31); hydroxymethylbilane synthase activity (1); methionine adenosyltransferase activity (2); prenyltransferase activity (16); spermidine synthase activity (1); alkylglycerone-phosphate synthase activity (1); corrinoid adenosyltransferase activity (1); tRNA-uridine aminocarboxypropyltransferase activity (2); spermine synthase activity (1); deoxyhypusine synthase activity (1); N-acylneuraminate-9-phosphate synthase activity (1); tRNA dimethylallyltransferase activity (1); 2-(3-amino-3-carboxypropyl)histidine synthase activity (2); selenomethionine adenosyltransferase activity (1); tRNA 4-demethylwyosine alpha-amino-alpha-carboxypropyltransferase activity (1); rRNA small subunit aminocarboxypropyltransferase activity (1)
